Organism: Drosophila melanogaster
Source: Alliance of Genome Resources disease annotations
Evidence codes: IEA electronic annotation

Associated genes (2):
- Cat (Catalase): implicated via orthology, IEA based on CAT (Hsa), Cat (Mmu)
- CatB (Catalase B): implicated via orthology, IEA based on CAT (Hsa), Cat (Mmu)

Disease: acatalasia
A peroxisomal disease characterized by loss of catalase activity in erythrocytes that has material basis in homozygous mutation in the CAT gene on chromosome 11p13.
Identifier: DOID:2582
Synonyms: acatalasemia; Acatalasemia Japanese Type; Acatalasemia Swiss Type; Catalase Deficiencies; Catalase Deficiency; CAT-RELATED CONDITION
Parent terms: is a peroxisomal disease
